Organism: Canis lupus familiaris
Source: Gene Ontology annotations
Aspect: molecular function
Evidence codes: IEA electronic annotation

Genes annotated directly (1):
- CYP7B1 (cytochrome P450 family 7 subfamily B member 1): enables, IEA

GO term: 25-hydroxycholesterol 7-alpha-hydroxylase activity
Catalysis of the reactions: 25-hydroxycholesterol + O2 + reduced [NADPH--hemoprotein reductase] = 7alpha,25-dihydroxycholesterol + H+ + H2O + oxidized [NADPH--hemoprotein reductase]. Also converts (25R)-cholest-5-ene-3beta,26-diol to (25R)-cholest-5-en-3beta,7alpha,26-triol.
Identifier: GO:0033783
Parent terms: is a steroid 7-alpha-hydroxylase activity; is a oxidoreductase activity, acting on paired donors, with incorporation or reduction of molecular oxygen, reduced flavin or flavoprotein as one donor, and incorporation of one atom of oxygen
